GO term: cell-cell junction organization
Species: Gallus gallus
Database: Gene Ontology annotations
Description: A process that is carried out at the cellular level which results in the assembly, arrangement of constituent parts, or disassembly of a cell-cell junction. A cell-cell junction is a specialized region of connection between two cells.
Identifier: GO:0045216
Synonyms: cell-cell junction assembly and maintenance; cell-cell junction organisation; intercellular junction assembly and maintenance
Parent terms: is a cell junction organization
Child terms with annotated genes: desmosome organization (8); cell-cell junction assembly (58); adherens junction organization (35); cell-cell junction maintenance (11); tight junction organization (19)
Aspect: biological process
Evidence codes: IBA biological aspect of ancestor; IEA electronic annotation; ISA sequence alignment; ISM sequence model; ISS sequence or structural similarity

Genes annotated directly (5):
- TGFB2 (transforming growth factor beta 2): involved in, ISS; IEA; ISA PMID:10401723
- PRKCI (protein kinase C iota): involved in, IEA
- TGFB3 (transforming growth factor beta 3): involved in, IEA; ISS
- TGFBR2 (transforming growth factor beta receptor 2): involved in, ISM PMID:12589747
- AJM1 (apical junction component 1 homolog): involved in, IEA; IBA

Genes annotated directly: involved in, IBA (8):
- A0A1L1RJB9
- A0A8V0YKL7
- A0A8V0ZTF3
- LIMS1 (LIM zinc finger domain containing 1)
- LIMS2 (LIM zinc finger domain containing 2)
- TJP1 (tight junction protein 1)
- TJP2 (tight junction protein 2)
- TJP3 (tight junction protein 3)

Further genes annotated to more specific terms (70):
- ADAM10 (ADAM metallopeptidase domain 10)
- AFDN (afadin, adherens junction formation factor)
- C1orf106 (C1orf106 homolog)
- CD9 (CD9 molecule)
- CDH1 (cadherin 1)
- CDH10 (cadherin 10)
- CDH11 (cadherin 11)
- CDH12 (cadherin 12)
- CDH13 (cadherin 13)
- CDH15 (cadherin 15)
- CDH17 (cadherin 17)
- CDH19 (cadherin 19)
- CDH2 (cadherin 2)
- CDH20 (cadherin 20, type 2)
- CDH22 (cadherin 22)
- CDH3 (cadherin 3)
- CDH4 (cadherin 4)
- CDH5 (cadherin 5)
- CDH6 (cadherin 6)
- CDH7 (cadherin 7)
- CDH8 (cadherin 8)
- CDH9 (cadherin 9)
- CDHR1 (cadherin related family member 1)
- CDHR5 (cadherin related family member 5)
- CLDN11 (claudin 11)
- CLDN19 (claudin 19)
- CLDN5 (claudin 5)
- CNTNAP1 (contactin associated protein 1)
- CSF1R (colony stimulating factor 1 receptor)
- CSK (C-terminal Src kinase)
- CTNNB1 (catenin beta 1)
- DLG1 (discs large MAGUK scaffold protein 1)
- DSG2 (desmoglein 2)
- DSP (desmoplakin)
- ECT2 (epithelial cell transforming 2)
- EPHA4 (EPH receptor A4)
- FBF1 (Fas binding factor 1)
- FERMT2 (fermitin family member 2)
- FLCN (folliculin)
- GJA5 (gap junction protein alpha 5)
- GJC3 (gap junction protein gamma 3)
- GRHL2 (grainyhead like transcription factor 2)
- JAM3 (junctional adhesion molecule 3)
- JUP (junction plakoglobin)
- KIFC2 (kinesin family member C2)
- KIRREL1 (kirre like nephrin family adhesion molecule 1)
- LOC414835 (cHz-cadherin)
- MARVELD2 (MARVEL domain containing 2)
- MARVELD3 (MARVEL domain containing 3)
- MICALL2 (MICAL like 2)
- MPDZ (multiple PDZ domain protein)
- MPP7 (membrane palmitoylated protein 7)
- OCLN (occludin)
- PAK2 (p21 (RAC1) activated kinase 2)
- PATJ (PATJ, crumbs cell polarity complex component)
- PECAM1 (platelet and endothelial cell adhesion molecule 1)
- PKP1 (plakophilin 1)
- PKP2 (plakophilin 2)
- PKP3 (plakophilin 3)
- PLEKHA7 (pleckstrin homology domain containing A7)
- POF1B (premature ovarian failure, 1B)
- PRKCA (protein kinase C alpha)
- PTPRO (protein tyrosine phosphatase, receptor type O)
- RHOC (ras homolog family member C)
- SLC39A9 (solute carrier family 39 member 9)
- TBCD (tubulin folding cofactor D)
- TRPV4 (transient receptor potential cation channel subfamily V member 4)
- VCL (vinculin)
- WHRN (whirlin)
- ZNF703 (zinc finger protein 703)
